ZNF426 (zinc finger protein 426)
Homo sapiens, TFLink, small- and large-scale evidence

Targets (138):
CXXC1, SPMIP10, ITGAM, CCNB3, SNAP25, VPS39, PTK2B, FCHO2, SH2B3, TTLL13, ARPC1A, JHY, ACER3, FMN2, NPLOC4, NOL6, RORA, EXOSC2, ANGPTL6, CTNNA2, MCTS1, MED21, ANGEL1, ARMH3, ELAC2,
GLG1, TTC1, CASD1, AGMAT, GDPD5, RB1CC1, GDI2, YEATS2, SDC4, GTF2I, COPS3, TNFRSF12A, SLC25A16, DRC4, UTP4, GXYLT2, TGFB1, FRMD7, ADA, GALNTL5, ITIH3, SLC22A11, IL16, DRC2, NPAT,
TMEM98, ACACA, LYN, DUS2, SAMD13, CNDP2, ZNF675, NLE1, MTFMT, AKAP9, DNAI4, C1orf87, BORCS6, ALDOA, AP1S3, IGSF21, PMM1, VOPP1, GIT2, CCDC40, DDX46, AGAP5, STX4, CENPV, SPEG,
COQ10A, SPATS2L, KAT8, ESPN, SRRM2, AURKB, MTO1, SYCE2, SLC6A1, SHOC1, C6orf141, DAZAP2, LTK, FES, CWC25, NFYC, TRIM55, TRIM15, HAPLN2, QSER1, RFC1, OR7A17, RPL36, DAGLB, CDK4,
PTPN2, GC, PLA2G15, PLA2G4C, CD160, TRPV1, TOP3B, DHTKD1, SSX7, WNT8A, PFAS, CEACAM21, SCN3B, MB, ARHGAP11B, EIF3F, LPGAT1, TRPM6, LUZP1, PPP1R42, LIPA, TNFRSF10B, CFAP299, ATP9B, ST7L,
SLFN12, HEBP2, MIX23, FKSG49, MLST8, PPIP5K2, ILDR1, CLDN23, UMOD, NAPSA, MAP4K5, TNRC18, RND1
